Organism: Gallus gallus
Source: miEAA, miRBase Seed family mature

microRNAs (1):
- gga-miR-122b

microRNA set: GUGUGAC
